Transcription factor: TEAD1 (TEA domain transcription factor 1)
Species: Homo sapiens
Database: ChEA3, ARCHS4 co-expression library
Content: the 300 genes whose expression follows the factor's most closely across public RNA-seq samples

Co-expressed genes (299):
LAMC1, TRIO, GNG12, CLIC4, ITGB1, IPO7, MYOF, CRIM1, FSTL1, KIRREL1, PARVA, AMOTL2, CAVIN1, PALLD, ITGAV, SETD7, TRAM2, HDLBP, FERMT2, FRMD6, EXT1, LAMB1, MYO1C, ANTXR1, DAG1,
PTPN14, ADAM9, MAP4, TNPO1, ASPH, AMOTL1, FBN1, SYDE1, CDC42BPB, ANLN, CTNNA1, SEPTIN10, RAD23B, PXDN, NFE2L1, DDR2, LAMB2, CHST3, CALU, COL12A1, TIMP2, TPM2, SERPINH1, FKBP10, SH3BP4,
KIF13A, HEG1, TPM4, RCN1, OSMR, TJP1, NCKAP1, BPNT2, SH3PXD2A, ABL1, NDST1, CALD1, COL5A1, EVC, AFF4, DOCK1, ATP2A2, AFAP1, IRS1, KIF1C, CKAP4, KIF5B, MRC2, RAI14, PTPN21,
NIBAN2, PALM2AKAP2, LOXL2, MYO1B, CLTC, LMO7, FLNA, ARHGAP35, FKBP9, SEPTIN11, PTPN11, EHD2, ALPK2, FAT1, CANX, WWC2, ROCK2, CLMP, MPRIP, FN1, LIMA1, DYNC1H1, RASSF8, MXRA7, ACTN4,
ANKRD52, ATP2B4, CAPN2, GPC1, COL4A2, PTPRM, ACTN1, GPX8, NT5E, CAV1, SAMD4A, SLC12A4, KANK2, IL6ST, PRRX1, KTN1, ADAMTS12, CDH11, PHLDB2, GANAB, PLOD2, FLNB, FLNC, TXNRD1, GALNT2,
COL6A1, AJUBA, SH3D19, IPO5, LOX, VCL, NEK7, PDGFRB, COL5A2, NID2, PTK7, RAB23, SLC38A2, ITGB5, DLC1, CNOT12, CYTH3, EIF4G1, UBE3C, LGR4, PRKDC, SHC1, ARHGAP29, ADGRA2, HCLS1,
JPH2, LOXL1, ECPAS, NAV2, TEAD3, PLXNA1, ITGA3, MCFD2, SPARC, NOTCH2, KPNB1, CD53, COL1A2, COL6A2, LRRC59, CKAP5, COL6A3, CCND1, TWSG1, FGF2, VEGFC, GPR107, NID1, PVR, CCN1,
COL1A1, LAPTM5, RBM24, ZNF664, PDLIM5, DPY19L1, PTPRK, SGCD, PKM, ARHGEF17, SPTBN1, ARHGEF12, LMAN1, HUWE1, CAMSAP2, GMFG, MAST2, LTBP2, RYK, BLTP2, SEPTIN2, UBFD1, LIFR, LAMA2, ICMT,
ARHGDIB, LATS2, SPN, MMP2, FNDC3B, TAGLN, MYPN, EFEMP2, SVIL, RAB11FIP5, LCP1, PIP5K1A, CEP55, SYNPO2, CD151, CTNND1, TPM1, MICAL2, TWF1, DST, SEMA3C, CCDC80, SMAD3, MTCL1, FAM168B,
CRTAP, RAC2, PTPN6, USP13, TRIP12, SEC61A1, POFUT1, OCRL, AP2B1, TMTC1, MYO1E, ACLY, FZD6, MXRA8, MYH9, XPO1, QSER1, CD248, LRP1, EPHA2, AHNAK, IKZF1, INPPL1, GTF3C1, DCBLD2,
ACAP1, TGFB2, LCP2, LAMA4, JCAD, POGLUT3, PLEC, PLOD1, CTNNB1, MYL9, SUN1, GCN1, ICE1, IGFBP4, LTBP1, DOCK2, TM9SF3, PARVG, LMNB2, BMP1, SNX33, SPEG, PACSIN3, ELOCP4, EIF4G2,
NMTRS-TGA3-1, IGHD1-1, IGHD1-14, IGHD1-20, IGHD1-26, IGHD1-7, IGHD1OR15-1A, IGHD1OR15-1B, IGHD2-21, IGHD4-11, IGHD4-17, IGHD4-23, IGHD4-4, IGHD4OR15-4A, IGHD4OR15-4B, IGHD5-12, IGHD5-18, IGHD5-24, IGHD5-5, IGHD5OR15-5A, IGHD5OR15-5B, IGHD6-13, IGHD6-19, IGHD6-25
